GO term: mannosidase activity
Species: Mus musculus
Database: Gene Ontology annotations
Description: Catalysis of the hydrolysis of mannosyl compounds, substances containing a group derived from a cyclic form of mannose or a mannose derivative.
Identifier: GO:0015923
Parent terms: is a hydrolase activity, hydrolyzing O-glycosyl compounds
Child terms with annotated genes: alpha-mannosidase activity (14); beta-mannosidase activity (1)
Aspect: molecular function
Evidence codes: IDA direct assay; IEA electronic annotation

Genes annotated directly (3):
- Man2a1 (mannosidase 2, alpha 1): enables, IDA PMID:16754854; IEA
- Man2a2 (mannosidase 2, alpha 2): enables, IDA PMID:16754854; IEA
- Man2b2 (mannosidase 2, alpha B2): enables, IEA

Further genes annotated to more specific terms (12):
- Edem1 (ER degradation enhancer, mannosidase alpha-like 1)
- Edem2 (ER degradation enhancer, mannosidase alpha-like 2)
- Edem3 (ER degradation enhancer, mannosidase alpha-like 3)
- Man1a (mannosidase 1, alpha)
- Man1a2 (mannosidase, alpha, class 1A, member 2)
- Man1b1 (mannosidase, alpha, class 1B, member 1)
- Man1c1 (mannosidase, alpha, class 1C, member 1)
- Man2b1 (mannosidase 2, alpha B1)
- Man2c1 (mannosidase, alpha, class 2C, member 1)
- Manba (mannosidase, beta A, lysosomal)
- Manea (mannosidase, endo-alpha)
- Maneal (mannosidase, endo-alpha-like)
